spermatogenic failure 80
Homo sapiens, GenCC gene-disease validity submissions

Identifier: MONDO:0859364

Genes (1):
- DRC1 (dynein regulatory complex subunit 1): limited (autosomal recessive, Ambry Genetics)
